GO term: cellular response to vitamin B3
Species: Rattus norvegicus
Database: Gene Ontology annotations
Description: Any process that results in a change in state or activity of a cell (in terms of movement, secretion, enzyme production, gene expression, etc.) as a result of a vitamin B3 stimulus.
Identifier: GO:0071303
Parent terms: is a response to vitamin B3; is a cellular response to vitamin
Aspect: biological process
Evidence codes: IEP expression pattern

Genes annotated directly (1):
- Sirt1 (sirtuin 1): involved in, IEP PMID:23555824
